Organism: Mus musculus
Source: TFLink, small- and large-scale evidence

Targets (249):
Abca1, Abl2, Acat1, Adnp, Aida, Akap13, Akip1, Apc, Apex1, Aph1c, Arhgap22, Arhgdia, Arpc3, Ash2l, Atcay, B3gat1, B4galnt4, Bcap29, Bcar3, Bod1l, Ca11, Calr3, Catsper2, Cct7, Cdca7l,
Cdip1, Cdk5rap3, Cdyl, Celsr2, Cenpk, Cep192, Cetn3, Chst12, Ciao2a, Ciart, Ckap5, Clcn3, Cmc1, Cnppd1, Cops7a, Copz2, Cracr2b, Crb2, Crxos, Cwh43, Cyb561d2, Ddx20, Dhps, Dhx40, Dnajc13,
Dpy19l1, Dpysl2, Dusp7, Eci1, Eif5a2, Elk4, Emc1, En1, Errfi1, Fam216a, Fbrsl1, Fbxl5, Fnta, Galnt17, Gas2, Gchfr, Glis3, Gm10190, Gm43720, Gm815, Gns, Gpbp1, Gpc2, Gpn3, Gpr180,
Gpr35, Greb1, Hepacam2, Hmga1, Hook1, Ift81, Igf2bp3, Igf2r, Impdh1, Inafm2, Ino80d, Inpp5b, Ints12, Ipp, Irak4, Iscu, Kcnk6, Kdm1b, Kdm3a, Kdm5a, Kif2a, Klhl35, Krt32, Lipe, Lonrf2,
Lonrf3, Lratd1, Ly6g6f, Man1a2, Map2k6, Marchf3, Meiosin, Mepce, Micu2, Mipol1, Mllt1, Morc2a, Mrc2, Mrpl18, Mrto4, Mtfr1l, Mtif3, Myo5a, Ndc80, Nfs1, Nop56, Nop58, Npnt, Nprl2, Or1j21,
Osgep, Pacrgl, Papss2, Parp11, Pcmtd2, Pde4a, Pdia3, Pelp1, Pgap1, Phf20, Phf21a, Phf6, Picalm, Pif1, Pkdcc, Plekha1, Plekhg5, Pllp, Pnpo, Pou2f1, Ppm1a, Ppp1r3f, Ppwd1, Pradc1, Prkag2,
Prodh, Prpf38b, Prrc2c, Prss36, Psg22, Ptp4a1, Ptprs, Rab8a, Rabep2, Rabl6, Rad50, Rad9b, Rasal2, Rbpms2, Retreg2, Rfx3, Rnf2, Rnf4, Rnf6, Romo1, Rpia, Rps11, Rps6ka5, Rxylt1, Safb,
Sarm1, Sart3, Satb2, Sec23ip, Sgce, Shmt1, Siglecg, Sinhcaf, Slc1a2, Slc7a11, Slc7a9, Smyd2, Snf8, Snx1, Snx15, Sox30, Spop, Ss18, Ssbp4, Stag3, Strn3, Stt3b, Stx4a, Supv3l1, Tac4,
Tasor, Tatdn2, Tbrg4, Tcam1, Tdrd1, Tesmin, Tex10, Tfdp1, Tfrc, Timm13, Tle3, Tll1, Tmem80, Tra2a, Tsnax, Tspan5, Ttc13, Ttc39a, Ube2q1, Ube2q2, Ubr4, Ubr7, Ugp2, Unc119b, Unc13b,
Ung, Uqcc2, Usp6nl, Vdac1, Virma, Vmp1, Vps16, Vps29, Wdr81, Wipf2, Zbtb43, Zcchc10, Zcwpw1, Zfp101, Zfp280d, Zfp438, Zfp451, Zfp57, Zfp574, Zfp747l1, Zfp771, Zhx2, Zmynd11, Zp1

Transcription factor: L3mbtl2 (L3MBTL2 polycomb repressive complex 1 subunit)
